Set: negative regulation of platelet-derived growth factor receptor signaling pathway
Species: Homo sapiens
Database: Harmonizome dataset GO Biological Process Annotations 2023
Description: Any process that stops, prevents, or reduces the frequency, rate or extent of the platelet-derived growth factor receptor signaling pathway. (Gene Ontology, GO_0010642)
Link: http://amigo.geneontology.org/amigo/term/GO_0010642
Set type: biological process
Association: gene-biological process associations from curated gene annotations
Measurement: association by literature curation

Genes (12):
- ADIPOQ (adiponectin, C1Q and collagen domain containing)
- APOD (apolipoprotein D)
- HGS (hepatocyte growth factor-regulated tyrosine kinase substrate)
- LRP1 (LDL receptor related protein 1)
- NDRG4 (NDRG family member 4)
- NHERF1 (NHERF family PDZ scaffold protein 1)
- PHF14 (PHD finger protein 14)
- PTGIR (prostaglandin I2 receptor)
- PTPN12 (protein tyrosine phosphatase non-receptor type 12)
- PTPN2 (protein tyrosine phosphatase non-receptor type 2)
- PTPRJ (protein tyrosine phosphatase receptor type J)
- SNCA (synuclein alpha)
